Organism: Homo sapiens
Source: miEAA, miRTarBase mature

microRNAs (23):
hsa-miR-3121-3p hsa-miR-545-5p hsa-miR-3148 hsa-miR-107 hsa-miR-6889-3p hsa-miR-548c-3p hsa-miR-6737-3p hsa-miR-3944-5p hsa-miR-15b-5p hsa-miR-424-5p hsa-miR-103a-3p hsa-miR-143-5p hsa-miR-4668-5p hsa-miR-15a-5p hsa-miR-4475 hsa-miR-16-5p hsa-miR-7845-5p hsa-miR-195-5p hsa-miR-5008-3p hsa-miR-335-5p hsa-miR-7157-3p hsa-miR-497-5p hsa-miR-6838-5p

microRNA set: TTLL5
